Organism: Homo sapiens
Source: LncTarD

Negatively regulated targets (1):
- PSMD9 (proteasome 26S subunit, non-ATPase 9): Cancer, post-transcriptional level, cell proliferation(+);cell cycle(+);tumor growth(+); PMID 30166522

Regulator (lncRNA or gene): LINC02303 (long independently transcribed non-coding RNA 2303)
